Gene set: DCTN1
Species: Homo sapiens
Database: Enrichr library BioPlex 2017
Set type: proteins that physically interact with the named protein or belong to its complex
Resource: http://bioplex.hms.harvard.edu/

Genes (19):
- BMERB1 (bMERB domain containing 1)
- DCTN6 (dynactin subunit 6)
- INAVA (innate immunity activator)
- MIPEP (mitochondrial intermediate peptidase)
- ACTA2 (actin alpha 2, smooth muscle)
- PDGFD (platelet derived growth factor D)
- DCTN3 (dynactin subunit 3)
- DCTN5 (dynactin subunit 5)
- CAPZA2 (capping actin protein of muscle Z-line subunit alpha 2)
- RPS19BP1 (ribosomal protein S19 binding protein 1)
- DSTYK (dual serine/threonine and tyrosine protein kinase)
- CAPZB (capping actin protein of muscle Z-line subunit beta)
- ACTR10 (actin related protein 10)
- KLHL2 (kelch like family member 2)
- DCTN2 (dynactin subunit 2)
- ACTR1A (actin related protein 1A)
- ACTR1B (actin related protein 1B)
- DCTN4 (dynactin subunit 4)
- RIC8A (RIC8 guanine nucleotide exchange factor A)
